negative regulation of cell activation
Homo sapiens, Harmonizome dataset GO Biological Process Annotations 2025

Any process that stops, prevents, or reduces the frequency, rate or extent of cell activation. (Gene Ontology, GO_0050866)

Link: http://amigo.geneontology.org/amigo/term/GO:0050866
Set type: biological process
Association: gene-biological process associations from curated gene annotations
Measurement: association by literature curation

Genes (14):
APOE C1QTNF1 CD200 EMILIN1 GPER1 LDLR NANOS3 NR1D1 PDGFA PDGFB PDGFRA THBD TREM2 TTF2
